GO term: amyloid fibril formation
Species: Bos taurus
Database: Gene Ontology annotations
Description: The generation of amyloid fibrils, insoluble fibrous protein aggregates exhibiting beta sheet structure, from proteins.
Identifier: GO:1990000
Parent terms: is a protein metabolic process; is a supramolecular fiber organization
Aspect: biological process
Evidence codes: IEA electronic annotation; ISA sequence alignment; ISS sequence or structural similarity

Genes annotated directly (2):
- CD36 (CD36 molecule (CD36 blood group)): involved in, ISS
- FKBP1A (FKBP prolyl isomerase 1A): involved in, ISA PMID:11341768

Genes annotated directly: involved in, IEA (7):
FUS, GSN, MDM2, NUP153, RIPK1, RIPK3, TARDBP
